microRNA set: Signaling by NTRK3 (TRKC)
Species: Homo sapiens
Database: miEAA, miRPathDB Reactome mature

microRNAs (22):
hsa-let-7a-5p, hsa-miR-126-3p, hsa-miR-139-5p, hsa-miR-143-3p, hsa-miR-152-3p, hsa-miR-181a-5p, hsa-miR-200a-3p, hsa-miR-200b-3p, hsa-miR-200c-3p, hsa-miR-23b-3p, hsa-miR-27a-3p, hsa-miR-3143, hsa-miR-34a-5p, hsa-miR-365a-3p, hsa-miR-384, hsa-miR-429, hsa-miR-433-3p, hsa-miR-452-5p, hsa-miR-4632-3p, hsa-miR-4643, hsa-miR-487a-3p, hsa-miR-543
